Set: ATF3 23680149 ChIP-Seq GBM1-GSC Human
Species: Homo sapiens
Database: Enrichr library ChEA 2022
Study: PMID:23680149
Set type: target genes near binding peaks of a transcription factor in ChIP experiments
Resource: https://maayanlab.cloud/chea3/

Genes (1652):
QPCT LIMS3 BEST3 ATP1A1 PLA1A CMPK1 SPRY4 FSCN1 ZFP37 G2E3 NEDD4L CBLC TMEM45B SLC7A7 TMEM223 DIO1 PRMT5 PLXND1 ANKFY1 ITGA3 NPB MXD1 HNRNPA1L2 PCDHGB7 UBE2C
BTD IFNB1 PDAP1 ZNF571 EPDR1 LIN52 RAB39B RTN3 RUMY4 TM2D2 CMTM7 SPATA12 STK40 BIRC2 ARL1 BEX1 PRICKLE1 DDB2 PSMB4 AMIGO2 PARG LNX1 INHBA MCM7 PTP4A2
ADAMTS4 ZCCHC3 CUTA PDC TMEM71 DHRS12 PMAIP1 PLAU IFI16 DLX4 LPAR6 KLRC2 CDK4 PPP1R12B HPS5 ADARB1 CPS1 FIGNL1 TAF12 PIK3R4 JMJD1C SH3PXD2B LYRM7 UPP1 AKIRIN2
CRHBP CDC5L PCDHGB2 SNIP1 ZNF184 NEDD9 ISL2 HTR1D ELL VSX1 HSPB1 ARL6IP5 DNTTIP1 DNAAF19 ZFP36L1 GPX1 DUSP6 SLC9A8 GTSF1L GPN1 SART3 DDX27 TMSB4X PCDH10 SEC14L1
SMAGP CNOT12 CEBPG MXRA7 CDC6 SRA1 PFKFB3 CCDC159 MIDN PCSK1 STEAP3 CAND1 ADCY9 KCNJ16 PRPF40B GZF1 GEM ATP1B4 TMEM167A IFNA2 CREM CCL3 HSPA14 DPP9 MFHAS1
RTN4 SP2 MOCS3 PI4K2A CLCF1 NCDN PFKFB2 CCT5 RS1 PKP1 IRF2BP2 SLC25A25 NINJ1 TFE3 DUSP5 RIN1 DPT KPNA4 CEP120 LY6K INTS9 MTCP1 PGAP2 GAL3ST4 ELK3
PCNA RFFL WSB2 ETS2 UBQLN2 BLZF1 HSD17B8 CEBPE PCDHGB5 GADD45B ATG13 PIWIL2 PRMT6 RNF139 GCK CNOT2 SPRED2 GOT1 PMCH PCNP SAP18 SYF2 GPX4 TRUB2 BAG3
TBCCD1 OGT CFAP144 WBP2 YOD1 EDN1 LFNG ANXA1 TSEN15 TIPRL OSM KCNN4 PCDHGB1 TMEM14B COL7A1 LZTFL1 SENP2 PLRG1 RCAN2 ANKRD11 SERINC3 SLC25A18 UCHL5 TTYH3 IRAK2
ZCCHC8 APBB3 CCL26 ALG2 HAT1 IDO1 XPC HOXB9 TDP2 APOL2 SH3BP5 LARP6 TXNDC12 TTC1 SUPT7L KRT80 PLEKHH3 LDHA SCNN1A HPD BCL2L13 TNFRSF8 ELOVL6 CBX5 PAX8
FCRLA EMP3 CFLAR PFDN2 AOC2 JMJD6 SBDS PSMD8 CAPN2 SDR16C5 CLDN6 STRA6 LGALS8 RBM38 IL6R LRRCC1 CENPVL1 B3GNT5 OCLN CTXN3 TLR6 CHST7 CDK5RAP3 RBBP5 IL34
GGA3 ITGB3 SCNM1 TAF1D NEK6 SPANXD KIAA1586 GSTA4 SNX5 BLOC1S1 NFRKB SORL1 RASA4 MUC1 RALGDS COPZ2 PDLIM4 LASP1 SUN1 GHITM KCNJ2 TAS2R7 ANAPC13 DPM3 DUSP4
ENTPD7 MYOF RPS29 DMTF1 EPS15L1 RPL22L1 TRA2B ARL13A LTA4H FIBIN EXOSC3 LPIN1 CACYBP ILF2 CCL2 SESN2 MRPS15 RIMS1 PTHLH PLK2 TTC8 MTX3 TAGLN2 MYLK2 SMPD1
NEURL2 CDC42EP1 ERRFI1 RAB9A ASB2 RRAS PPTC7 ABCF1 ZNF22 GNRHR ZNF774 PLEKHG5 ZCCHC14 PEA15 KIF23 TMEM80 MANBAL CDK11B ACOT2 EFNA1 PAQR8 EID1 GPT2 DNAJC16 PCDHGB6
MYL6B CYB5R3 HMGN4 RNF182 PMEPA1 HDAC5 TNIP1 PDPN FUNDC2 GBP5 OTUD6B TLN1 ANKRD2 CAV1 PTK2B NIPAL4 ABCG1 AMPD2 RANBP6 ALOXE3 SAV1 KYNU TRAPPC3 SPATA4 TUBA1A
EIF2S2 FBLIM1 FTCD TMEM154 YIF1B CORO2B ARL5C STAT3 CMTM1 NR1D2 EIF4A2 SH2B3 AVPI1 FN1 SLC31A1 MGAT5B NNMT DENND2A GSN PLXDC1 ARF4 GPX3 PRPF4 SH3BGR CDKN2AIP
PLAT STC2 CAV2 RPL3 NDUFS7 RAB11A ISCA1 DYNC1H1 WASF2 GSDMA EIF3F SHC1 CREBZF GLA ORMDL3 OTUD7B GPRC5A VIM MON1A DCTPP1 ARRDC3 AP3D1 SCLT1 ZNF575 PKD2L1
RDH5 GAB3 HRH1 CDC42EP3 TIMCC CALM2 NCBP1 CDKN1B COMMD9 GSG1 PLIN3 CDK11A MYNN RLF TLR4 PDGFRB PAK1IP1 MRPS23 LLPH ZNF407 JPH2 NIPAL3 ESYT1 PJA2 KCNK15
CCNB1IP1 PLIN2 RSRC2 SECISBP2 LAYN POLI ESRRA GRPEL2 ACOT7 MMP1 COPS5 PCDHGA11 AMOTL2 TBC1D25 CUEDC1 FAM86B2 TMUB2 HMGB2 TGFBI TRIB2 TNS4 YIPF1 IQSEC1 CEP63 ZEB2
ABCB5 F2RL2 CASP3 PAX6 RCAN1 UBC TRPV4 ZNHIT2 PURB SRSF10 SPHK1 PLA2G4C DHCR24 CDH17 SMARCAL1 PCDHGA4 MCTS1 CHCHD2 PXN CNOT1 BCAS2 TNC RBP1 ABCC3 HCFC1R1
TTPAL BCAN TIMM22 RGS3 PLA2G2E SLC35A5 SERPINB8 SRSF12 RRAGA TBPL1 JKAMP PLCG1 FHL2 APEX1 LGSN LY96 HDAC1 CLDN12 LAPTM4A ANKRD40 BLK ZBTB10 MMP12 KLHDC8A TNFRSF19
EDNRA PPIG PAF1 FADD SYTL2 HSPB3 TMEM39A ESM1 IL2 LEFTY2 CASZ1 RASAL2 PCDHGA5 RPS14 NDST1 ADAR RHOQ SLC7A11 NSFL1C IRS2 PRCD JUN TRIM25 LMNA ITGA5
ZNF335 MTMR4 EEPD1 BBC3 MDGA1 PTS ITPKA LRRC2 PARP2 MTRF1L PILRB TM4SF1 RPL27 CSTF1 ACSL1 MCFD2 TMEM205 PNPO ANXA3 SLC7A5 PPP2R1B ZC3H10 MLLT11 GLIPR2 IL6
SNRPG TSC22D3 ACTBL2 RPN2 MED20 SYNPO2 NDE1 POM121C VAV2 PCDHGA6 NPTX2 GFPT2 CKLF ZNF566 WIPI2 USP53 GTPBP2 SEC61B S100A5 RHOC KSR1 PRDX1 IQSEC2 RHBDD2 CPA2
MMP28 MBP PCDHGC5 HSP90AB1 FOSL1 RNASE4 HMBOX1 OPN3 TXNRD1 MYLK IL7R SRFBP1 TP53BP1 NR2F1 FBXO38 PLTP FLOT1 AMOTL1 SQSTM1 ADCY3 SMC3 SLC1A5 WDR1 TNRC6B LGALS4
DHRS9 PGD EXOSC9 BCL6 PPM1D SLC16A12 CCNG2 KIAA0040 ANKRD10 ETF1 TCEANC PCDHGA10 EFTUD2 ST3GAL4 OCIAD2 NDUFC1 DUSP7 MAMDC4 ZP3 TSFM RRP8 ESR2 SUSD4 DUSP14 SREBF2
DIP2A IL31RA WBP4 PHACTR4 RPL32 SLC9A1 GTF2H4 VPS37B PDCD4 CD247 EFNB2 S100A13 DYRK3 PTCH1 TMED5 PLOD2 ASNS ENDOD1 RSL24D1 CLIP4 PXDN TIPARP LYSMD3 USP1 KLF3
CNKSR3 S100A4 MTMR2 RASSF1 EIF4EBP1 ATP6V1G2 GABARAPL1 ACOX1 PRR5L TBL1X EDEM2 RPS6KA2 SMAD3 ATP2B4 PRR15 TUBA1C SOX21 GABARAP NPR2 RGP1 WNT2B CFL2 MYBL1 SRRD EEIG1
BRD4 LRRC25 HNRNPH3 SIPA1L3 ANKRD53 AXL SDC4 HSPBAP1 GSTO2 ERGIC1 CLCN6 SNX11 PSMD3 SYN2 PCIF1 OR13C2 HIRIP3 PER1 RNF20 SCARB1 SUMF2 TTC7A CCDC47 POLE3 PPP1R15B
UACA CHAC1 WT1 PYGB MAP7D3 HEPHL1 EPS15 ENSA TMEM40 TRIM41 ZC3HC1 ASIP NMNAT3 SNAI2 SYT2 TUBA4B ALG13 TTL HM13 MAP2K3 OSGIN2 URM1 ATP6V0A1 NAA16 PTCD2
RHCG SULF2 FABP5 HES1 IFRD1 STX1A LPXN MTR CLDN4 HEATR6 NFKBIL1 IKBKG PERP SLC1A3 ZNF182 SDCBP2 LRSAM1 NAA50 NID1 INPP5E ABLIM1 MLH1 TOMM7 STAMBP SNAI1
SNX19 CHST3 PDZK1 ADM TXNRD2 PLK3 ARNT FLRT3 ACTN4 UNK S100A10 NBPF15 MBOAT4 NDUFS8 EIF1B CUL4A OXSR1 ID3 SRP14 PACSIN2 RPS16 SIAH2 FUBP1 YWHAZ CDKN2C
POLG2 ETS1 AREG ISG20 ARHGAP23 MYL6 UCN2 DCLRE1B ADIPOQ PIP5K1A GLRX5 CSRNP1 EIF4E BSDC1 HSD17B7 PRPF38A GPATCH1 MACC1 AP3M2 ZNF691 GLO1 MTMR11 RPS10 CCDC59 PHF1
BCL2L1 TRIM7 TM9SF3 SLC67A1 ADRA1B ZBED2 ATG3 LYSMD1 NME1 PDE4B SLC6A6 ZC3H4 KLHL9 LCMT1 HEXIM2 NT5E CSF1R MAN1B1 ZNF460 VEZF1 TUBB ID1 MYC RRM2B CSTA
EHD4 CARHSP1 TACC2 CDC25A ZNF337 TUFT1 HECTD2 HRCT1 ZNF250 BTBD19 DUSP1 SAMD10 HSPB8 UBE2O CHRNA9 ABHD2 DPYSL2 CARD16 ENAH EIF2S3 CD109 SOCS2 ZC3H12A FBXO32 VGLL4
FAM120C PRCC ZNF540 ST6GALNAC4 KLHL21 ZCCHC9 PHF12 DDR1 TAF15 PRKAB2 MYEOV ASB5 TRIB1 RPL41 COPB2 PPP2R5B PTPRE RIPK4 MX1 BAG1 PRTFDC1 ITGA7 ZBTB11 PCDHGA2 NFE2L2
LGTN GBA2 MAP4 BFSP1 TSG101 LEMD2 PAFAH2 CLDND1 CD151 TNFAIP1 SOX3 ENTPD6 TNFRSF9 SPRY1 PPP1R10 SPP1 TLCD1 ANXA2 GIP GCHFR ZBTB22 EIF3I LRRTM2 ITPRIP UBE2B
RPL21 USP51 CCR10 HMGA1 LGI1 ZMIZ1 PARD6B CCDC90B MYO7A RABL2A BYSL COXFA4L2 DAGLB THNSL1 SMC1A QSOX1 AP2M1 MED15 TGM2 ALKBH3 MRFAP1 EIF4EBP3 ASXL1 TBCC RBM24
GEMIN8 ALDH6A1 RNF141 SLC27A1 NBR1 RABL2B TGFBR2 RAB11FIP1 NFIL3 HOPX IQGAP1 CHRNA4 GOLGA2 TNFRSF1A GSTM5 TMC7 KLF10 HES7 KLHL4 TACC3 RNASE8 HYAL3 DAXX SLC16A4 GNG7
HERC5 VAT1 TWIST1 PRDX5 PCDHGC3 DAAM1 ZBTB5 RBKS CALM1 POLR3GL NGLY1 TGM4 LDLR INPP5B PTPN3 FAM131A VPS45 CTNNBIP1 RND2 NFX1 ACOX3 KNTC1 MDC1 PCDHGA7 ZNF808
TRNP1 GPR150 SRP19 SNX18 ING3 ZNF839 GLIPR1L2 SPAG4 S100A16 MMP10 GBP2 S100PBP RFX2 HIPK1 CAPZA2 TMEM120B FBXO48 SNAP25 COL4A2 CARD10 ILK NRP2 B3GALNT2 MRPS18C SNRPC
DDX47 ADRA1D NEK8 FAM53C VWF ATP6V1B2 EMP1 AP2B1 TAF11 C3AR1 IL4 RCN1 MED16 RAB30 P2RY13 SPAG8 PCDHGC4 GTF2H2C SSC5D LIPH CEBPB GAST PCGF2 ANG PIM1
SETD7 PLEKHG4 WDR43 COL6A2 EXTL3 TIA1 NME1-NME2 WIPF2 PFKP TREX1 CDC25B NUAK2 MT2A SACM1L C2 LYRM1 CCDC121 KDM3A TRIB3 IL13RA2 ZNF750 RASSF5 EVI2B NOS1AP TSPYL4
SLC34A2 CTH LYPD1 ACTN1 RPL12 ATF3 UBAP1 CD2BP2 SEPSECS SLC25A45 ZMAT1 GLUD1 PLEKHM2 PPP1R15A SHF HEG1 RTP3 FAM110A REG4 CHCHD7 FBXO31 RCC2 RPL36AL TCEA3 AP4S1
UBB MBNL2 MFAP5 CTTNBP2NL ANXA5 KBTBD6 EML2 HKDC1 WDR88 RHOBTB1 SFRP4 RSAD1 FGFBP3 HBP1 SH3RF3 KLRK1 PCDHGA8 SAT1 SYNGAP1 AHI1 GAR1 MSH5 DNAJB11 ABCC1 RGS2
PTP4A1 MAP1LC3B STAT5B TADA3 DEAF1 ZNF217 EPHA2 PRICKLE2 ITPKB DOLK MAVS GXYLT2 NUF2 CCDC80 PHPT1 DKK1 COX18 SPTAN1 SPSB1 YTHDF1 USPL1 NFKBIZ EXOSC4 PIPOX ANKRD1
BTG1 SYT11 STARD5 DDX42 SLC19A2 IFFO2 PPP2CA ALDH3B1 PEF1 CSNK1D BTF3L4 RUMY1 MED28 PIGV COMT PC HSPG2 PPP6R3 CD55 SRPX2 TRAF1 TBXAS1 RAB7A STX12 IL6ST
KLF5 OR9A2 SKA1 LIMK1 HSPA9 SLC33A1 PLEKHH2 SPATA2 MAFK NR1D1 CRLF2 TM2D1 UBA1 PI4KB AP4M1 RAB5B GJC1 GON4L MED18 OSGEP PIK3R3 PSMA3 ZNF655 DTNA KLHL12
PCDH7 IFT20 USP11 RPS21 TCEAL7 PLA2G2D DSN1 VLDLR PHC2 SGCA CDCA4 CITED2 TRIM47 LSG1 TRIM38 PCDHGB4 CKAP4 KBTBD7 RRS1 DST SYNPO LAMA5 ZNF775 ARHGAP17 APTX
MCL1 POLR3E CDC42SE1 HLA-DOB LAMP2 POM121 MATR3 ATP6V0D2 HNMT CH25H PLEKHF1 DTWD1 RARB PACS1 EEF1A1 EVC2 CKS1B AHCY ZNF613 GADD45A CD34 XAF1 EIF1 BRMS1 HINT2
SEC23B MBLAC1 PSMB2 FAM43A KRT17 VPS52 DIRAS3 GABRR2 KDM6B MTRR STON2 KLRC3 SLC25A44 AGPAT4 TINF2 DDAH2 ABL2 TNFAIP8 MORF4L2 UCHL1 RXRA PFN2 DCAF4 GLIPR1 TMEM171
PRND MRPS7 USP36 NR4A3 B4GALT1 DRC10 SMAD1 CSF3R IFIT3 CCDC107 SHC4 POLDIP3 NUP107 SMARCAD1 PCDHGA9 SCAND1 RPS6KB2 EML5 CLIC1 PRR3 GTF2IRD2B ARMCX1 GTF2IRD1 DHRS3 SPACA5
COQ5 NF2 XBP1 HTATIP2 TIAM2 HNRNPH1 COX7A2 IGFBP3 SYT12 TSPAN14 ST3GAL1 ARL14 RAD23B COQ10B SH3PXD2A IL24 PHLDA1 LEPROT GNG5 NDUFA5 PSMB3 ADORA2B CD59 CTNND1 KLRD1
BCL9 TIMM44 CKS2 UBE2H ECE1 TBC1D17 NFE2L1 NUMA1 FAM13A NUDT16 ECSIT CLDN16 NXT1 DNAJB5 MAK PWWP2A SF3B5 POMZP3 HEXIM1 SORBS2 ZBED3 RGS1 ZNF608 ZNF678 TM7SF2
LRRC8A COX6C XPO6 PTRH2 FAM20B THRAP3 SLN AURKA GABPB2 GIMAP5 NCEH1 ZBED5 SPTBN4 E2F1 CCDC9 RNF6 BAZ1A CAPZB PRDX6 LSS KRTAP21-3 GRK5 IGBP1 PPP1R11 ZNF367
PSMA1 NSA2 RHOJ GPX8 TPCN1 THOC6 DNAJB14 SHMT2 MTPN SOX9 DYNLT3 DENND4A CDV3 POPDC2 ENO1 GTF2H1 CLU RPL23A PSIP1 TSPAN31 PSMD2 DNAJB1 CASC3 HNRNPH2 ETFDH
ZBED11 TTPA PRNP KRT8 GALNT2 KIF1B DCUN1D3 PSG4 CA6 AGBL5 SOX2 CHD8 PSG9 ATP1B1 GBP1 TUBB2B NEIL3 PGS1 JAG1 MLH3 SH3GLB1 IRF2 CSRP1 TBC1D8 FTSJ1
SYAP1 SERP1 PDLIM1 RGMB CS LMCD1 CREB3 TAF13 RPS13 MED29 AFTPH FAM81B POLG TPM2 DAPK2 ITGA6 SLC2A1 PCDHGA12 NECAP1 RNF122 SELPLG DDX5 TLR1 RPL19 FGB
GDA IGSF10 APOLD1 OASL PCDH18 NUAK1 POLR2J2 CGN GPR84 ZNF155 S100A6 MAFF KPNA7 FOSL2 DFFA ARL6IP6 ERGIC2 ABL1 KLF6 PPRC1 TUBB1 HMGCS1 F3 PCDHGA3 DLG5
PPP1R2 CD63 ACCS MAP3K14 CYB5R2 UBAP2L S100A2 TXN2 CDK16 B3GALNT1 CHD2 CKMT2 TMEM184B PGLS OXSM UQCRQ TRUB1 BUD31 MAD2L1BP UBASH3B FAM193B WDR25 GTPBP1 DENND3 IGSF9
BRCA1 THAP7 ZNF688 ANGPTL2 POMT2 GADD45G TIGD4 SYNJ2 BRD2 MDM4 ASAP2 RGS12 SLC26A9 FHL1 HSPA6 PSME3 MRPS18B SOD3 AMPD3 KDM4B TMEM217 ENC1 SH3BP4 CASP9 DAD1
SBNO2 CCNI DAPK3 KRT16 ST7L STARD13 SLC28A1 SH2D5 SSH1 TOM1L2 DNAI1 NEU1 PIP5KL1 DKK3 POC1A PMFBP1 MGAT1 STAT2 PTTG1 HERPUD1 HNRNPA1 CPA5 PNPLA8 PCDHGA1 ACADM
LARP7 APLF UBASH3A MICA TRIM55 IGFBP6 RAB31 TMEM100 MYL2 TEX9 NUP98 HAX1 MFN2 ATOX1 BCL10 PIGT YPEL5 DCBLD2 TMEM140 ARL4A IDS SERPINB6 CPA4 SIAH1 TMEM41B
HSPA5 SNX21 EIF4G1 DUSP10 YWHAG NCOR1 NDUFS5 HTR4 SGMS2 PCDHGB3 TNFRSF12A MRPS24 EFHC1 PA2G4 RFX8 SP1 HIGD2A ING4 SSBP1 RIBC1 SPRY2 POLR2J3 DCUN1D2 AK3 MRPL55
EGR1 FLNB MYH9 RPL24 CLIP2 HK1 TMBIM6 ADAMTS15 CCK SLC10A6 NOL6 TPM4 IRGM P2RX7 NIT1 SLC30A5 CDKN2A TRIP6 POP4 RGS4 SERPINE1 UTP3 ASB11 SLC35A4 GOSR2
TINAGL1 SEMA3B FOLR3 PPP1R3G TFPI2 GLRX TAP2 TGFB2 MRPS18A NAT10 DNAH2 BBS5 EPM2AIP1 TMPRSS11D SURF4 IFIT2 ANKK1 LETM2 PCBP2 LIAS BHLHE40 RPL35A GTF2IRD2 CLIC4 GLIS1
SDSL TRIM32 ADAMTS1 ZNF410 ZNF706 ZNF669 CAST CYCS NOLC1 RAB22A NCOR2 RUNX1 ABT1 RARA MAPK1IP1L WHR1 DNAJC19 TPD52L2 RAB32 ITGA2 RNF113A ACIN1 TMX4 APC DNAJB2
HNF4A CDKN1A
